ZNF154 (zinc finger protein 154)
Homo sapiens, ChEA3 tissue library, lung

Content: genes co-expressed with the factor in samples of this tissue

Co-expressed genes (300):
ZNF793, DMAC2L, ABRAXAS1, ZNF844, RP11-646I6.3, ZBTB8B, TTC6, POLR1HASP, ARHGAP28, ASPA, ZNF124, C2orf92, ZNF382, CHST12, XKR5, TAT, CC2D2B, AC156455.2, RP11-726G1.1, GTF2IP12, HLA-L, SBF2, LRRC7, RP11-381O7.3, DISC1,
KCNV1, CDKL5, DRC8, MBD5, ZNF785, SUGT1, CCDC200, TRIM73, SLC1A2, TPTE2P2, ZNF506, NAALADL2, CYP17A1, AGO3, SCAND2P, ZNF665, ZC3H6, PCSK7, FAM153B, ZNF529, RP1-283E3.4, ZNF19, EPB41L4A, KIR3DX1, ZNF445,
ZNF765, LARGE1, PIGL, UNC13C, NANOG, FBXO24, TTBK2, PLG, ZNF273, ZNF99, CTD-2554C21.2, SLC30A4, REV3L, GRIP2, NUTM2D, SETMAR, ZNF562, DMD, CFAP92, ZNF280D, ZNF383, ZNF766, HSD17B2, TIAM2, SPATA6L,
RP11-9J18.1, TAOK1, HELB, INTU, ARSG, GTF2IP20, ZNF549, ZNF621, RGMA, RGSL1, SLC13A5, FER1L5, MAB21L3, ZNF850, TPTEP1, FRRS1L, A1BG, KCNB1, CUBN, ZNF891, RP11-308D16.2, CCDC30, GALNT17, ZNF713, KRTAP5-11,
ZNF519, ZNF37BP, TRPM3, LRIG2, KCTD19, RASGRP3, ZNF426, ANKRD30BP2, CCDC180, RP5-1063M23.3, TTC34, SNX29P2, ACOT11, GXYLT1P4, ZNF90P1, LINC00680, NKAPP1, ANKLE1, FAM86B3P, FBXL20, ZNF814, CHST6, ARL10, WTIP, ZNF429,
ZDHHC15, CCDC122, CR848007.2, RP11-17M15.2, CLN5, ZNF788P, RP11-52B19.10, SLC35E3, SHPRH, RP11-504P24.3, C12orf60, MTRFR, TTC7B, MPV17L, GK5, PEAK1, CNKSR3, ZBTB37, ATP9B, NRDE2, FBXO15, SIGLEC10, DYNAP, MLYCD, NIBAN3,
ACSM2A, ZNF493, ANKRD20A17P, LRRC37BP1, AC093642.5, CCDC171, ERVW-1, GABPB2, ZFP14, VSTM2A, CROCCP3, MYH7, ANKRD20A3P, ASTN2, HAPSTR1, PCDHGA6, ZSCAN30, DNM1P51, PFN1P2, FAM227A, CEP43, MDM4, MCF2L2, PUS7L, SMIM8,
PGR, TBCK, RPS6KA5, GSTM2, SZT2, ST3GAL2, KIAA2012, SERPINA10, CCDC162P, SSPOP, GALNT16, FAM228B, AL136097.1, TYRO3, TBC1D26, ATCAY, RP11-484L7.2, FAM221A, CACNB4, ADAM32, ZNF471, SCART1, SULT1C5P, BMS1P1, MYLK3,
ZNF470, FAM90A2P, RP11-453N18.1, RP3-454G6.2, NBPF1, SLC22A25, TEX9, NOPCHAP1, GOLGA8R, ZNF264, ZNF675, UMOD, PDE12, TBC1D32, CCDC148, FAM231D, AC010980.2, ZNF587, ABCA9, LIPG, SEPTIN14, LRCH3, SCN3B, DDHD1, ARID1B,
LRRC57, ABCC9, NEGR1, FSIP2, RP11-153M7.3, CCDC163, PRDM7, NOS1, RP11-111M22.2, INSL6, CYP46A1, ZNF670-ZNF695, ZC3H11D, CECR7, CFAP69, CA5A, SPC25, B4GALNT2, PPIP5K2, XKR4, ACSF3, AL023806.1, COL19A1, STXBP4, ERVFRD-1,
GYG2P1, KIAA1328, ZNF714, IGFL4, RP11-15B24.5, SERTAD4BP, ADAMTSL3, EFCAB3, PARGP1, BAZ2B, FAM47E, TMEM266, KCNC4, GPALPP1, TMEM212, KIAA1614, ADIPOQ, NBPF9, RP11-497H16.7, ZNF566, FRK, RYR3, RP5-1000K24.2, TYW5, RP11-755J8.1,
CCDC144BP, CDH8, ZNF568, C15orf40, ZC3H12B, MTO1, SOX6, RP11-47I22.4, MLIP, SPTLC3, ASB3, AC008565.1, ODF2L, KPNA5, ABCA6, XKR9, TCF23, SULT1B1, ZNF225, DELEC1, APOL4, HYDIN2, RNF115, CYP4F8, GADL1
